# RXRG (retinoid X receptor gamma)

Organism: Homo sapiens
Source: ChEA3 tissue library, ovary
Content: genes co-expressed with the factor in samples of this tissue

Co-expressed genes (300):
PNLIP, PRAMEF14, OR2B6, OR1J2, PRAMEF34P, C12orf42, GML, RSPH10B2, RALYL, RPS7P11, STK31, PSG10P, RP4-801G22.3, TRBV29-1, ADH7, RBMS2P1, MYO5BP2, MYF5, DMRTC1B, ABCC13, MYO3B, TEKT3, OPALIN, FOXP2, OR2AG2,
C20orf173, RSPH10B, TRIM51HP, FUT1, CDH10, EFCAB8, RP11-701P16.3, GAD1, OR52A1, LLPAC-136A2.1, SLC2A7, RP11-182N22.7, MS4A14, TYR, CTD-2501B8.5, OSBPL9P4, MTND1P3, DMP1, MTCYBP24, RP11-1100L3.4, MTATP6P17, RP11-747H12.3, ELOCP3, RPL7P25, RPL7L1P11,
OR2S2, RP11-266I3.8, RP11-97F8.1, RPL34P27, PLA2G12AP2, RP11-443I9.1, ATP5MGP2, RP11-521C20.1, AC024082.3, RPL19P1, GHC-1077H7.2, RBM22P7, RP11-22C8.1, RBM22P6, DRAXINP1, IGHVII-53-1, CRYBA4, CCT7P1, RP1-315G1.1, RP11-472B18.1, SRSF10P1, RPL7L1P12, UBE2V1P9, RPS3AP14, RP11-379B18.1,
CTD-2290C23.1, SLN, OR7E4P, IL27, RP11-403D15.1, RP11-478C6.1, UBE2F-SCLY, RP11-115P21.1, OR8B9P, USP12PY, RP11-388G3.1, ZCWPW2, SMARCE1P3, RP11-819M15.1, MTND4P21, AC007279.2, CTC-458A3.1, SLC32A1, RP11-768G7.1, SULT1C5P, RP11-159H20.3, AC006987.6, OLAH, MTND2P5, CADM1,
HSD3BP4, AC003045.1, RP11-164H5.1, USP26, SMC1B, ZC3H12B, DMRTC1, RP11-14I17.1, SLITRK2, LRRIQ4, MTND5P1, TUBB8P9, SPACA7, KRT18P27, NF1P4, CIR1P1, MKRN9P, GUSBP8, SULT1E1, IP6K2, TRPM1, FAM181B, RP11-424C20.2, NT5DC4, SMAD1,
AICDA, ABCA13, CCNB3, PJVK, RP11-128A6.3, LRRC52, CCR6, TBC1D28, DRC11L, TRPV6, RP11-1021N1.1, FTHL17, PSMD10P2, RPL21P135, MYL7, CTC-559E9.6, CTB-23I7.3, OSTCP2, KCNU1, SERPINA2, RXFP2, PRMT8, DYDC1, SRSF12, RBMX2P5,
RP1-309K20.6, ATCAY, MALRD1, AGGF1P8, CTD-3092A11.3, GPR156, DDX6P2, RP11-632K21.3, CAMKV, CLEC1A, DQX1, OLA1P2, DGKK, GRID2, SLC7A15P, MKRN4P, RP11-62C3.10, PRSS3P2, SYCP1, NPHS1, RPSAP33, FKBP4P6, GNRHR, CTC-559E9.12, RP1-131F15.2,
PQBP1, SIRAL2, ENPP7P2, INSL6, DNM3, VDAC1P8, KHDC1L, LINC02898, SLC22A9, NBPF14, NLRP2B, OPRM1, LHX3, CHST8, DPY19L2P4, UNC119B, ARHGEF38, ZNF536, CDK5R2, GPR4, SIX2, AURKC, RBBP8P1, OR2G3, RADIL,
ITPRID1, ITGA8, AC063976.7, ARL17B, AC006026.1, KLF14, SLC13A1, RP1-40G4P.1, ZNF781, GXYLT1P4, ANKRD36BP2, RP11-453N18.1, KLHL1, BCLAF1P2, AC005176.2, RPL7AP60, NPIPB8, RP11-362F19.2, TRGC2, RP11-471G13.5, DIRAS2, RPL34P1, CTD-2554C21.2, CCDC102B, SPMIP5,
REXO1L6P, GXYLT1P3, PLK4, RP11-449L13.2, WDR87, PRSS42P, ENKUR, ANKRD30B, MAGEB18, VWA3B, FAM135B, CMYA5, MYADML, AF186192.5, SORCS1, COL19A1, CPLX4, ELMO2P1, KRTAP21-2, OR5P1P, RP11-694I15.7, LSG1, CYP3A43, KHDRBS2, TMC2,
OC90, TRIM73, C1orf226, CEP126, RP11-551L14.8, NFXL1, CD96, NELL1, AGMO, AC002310.17, CCNHP1, ERVW-1, IGSF10, DNAH9, LGI1, NPFFR1, ADGRV1, HMGB1P8, CCDC141, MCOLN2, SPEF1, STOML1, CTD-2311M21.2, KRT8P39, GYPE,
OTOG, CATSPER2P1, LGSN, CYP4F8, OR10H3, BTN2A3P, PPP1R36, PPY2P, FLT3, MMP27, PES1P2, DBF4B, NOSTRIN, CRHR2, ANKRD13C-DT, PLCXD3, LOXHD1, SEPTIN10P1, RP11-726G1.1, USP17L7, CASKIN1, NBPF10, USP17L2, OR52B6, HNRNPA1P6
